Regulator: Cebpb (CCAAT/enhancer binding protein beta)
Species: Mus musculus
Database: RegNetwork

Targets (799):
0610040F04Rik, 1110020A21Rik, 1700007F19Rik, 1700041M19Rik, 1700044C05Rik, 2310057M21Rik, 2310061I04Rik, 2610318N02Rik, 2810032G03Rik, 2900060B14Rik, 3110021N24Rik, 4930405A21Rik, 4930426D05Rik, 4930432M17Rik, 4930503L19Rik, 4930513O06Rik, 4933433G15Rik, 5430405H02Rik, 5730420D15Rik, 6230400D17Rik, 9330175M20Rik, 9530027J09Rik, 9830166K06Rik, A330093E20Rik, A930024E05Rik,
Abca13, Abcb1b, Abcb8, Abcg1, Abhd13, Abl2, Acadsb, Acadvl, Ace2, Acod1, Acss2os, Actl11, Acvr1, Adad1, Adgrf4, Adgrl3, Adipoq, Adrb2, Adrb3, Agps, Aim1, Akr1d1, Aldh1a2, Aldh3a2, Alk,
Ampd2, Ankfn1, Ankrd1, Ankrd13d, Ankrd34a, Anks1, Apcs, Arhgap12, Arhgap24, Arhgap31, Arid5b, Asgr1, Atad2, Atp1b1, Atp1b4, Atp2b2, Atp6v1g2, AU019990, AU040320, Aup1, Azin2, B3gnt8, Bahd1, Bbip1, Bbx,
BC026585, BC049635, BC051226, BC055324, Bdkrb1, Bdnf, Bhlhe40, Bltp3a, Bmp4, Bmp7, Bscl2, Btf3l4, Bud31, C1qtnf1, C1rl, C3, C9, Cadm3, Cadps, Caprin1, Capza2, Cass4, Cast, Cbx4, Ccbe1,
Ccdc34, Ccl1, Ccl3, Ccna2, Ccnd2, Ccrl2, Cd68, Cdca2, Cdh19, Cdk11b, Cdk16, Cdk19, Cdk8, Cdkn1a, Cdnf, Cebpa, Celf3, Cep95, Chek2, Chga, Chmp5, Ciita, Cilk1, Cipc, Clec3b,
Cnot1, Cntnap2, Col1a1, Cox16, Cox7a2l, Coxfa4, Cp, Cpne4, Creb5, Crebl2, Crip2, Crp, Csnk2a2, Cuedc2, Cxcl14, Cyfip2, D030045P18Rik, Dab2, Dach2, Dact1, Dclk1, Dcn, Ddit3, Ddx39b, Dennd2d,
Dgkk, Dhrs11, Dlat, Dmbt1, Dnajc5, Dock9, Dok3, Eaf2, Efnb1, Egr2, Ehd2, Eif1ax, Elf5, Elfn2, Elmo2, Emc9, Ep300, Epha7, Epx, Erbb4, Ext1, F830045P16Rik, Fabp4, Fam124a, Fam169a,
Fancd2os, Fancl, Far2, Fastk, Fbxo22, Fbxw7, Fgb, Fhit, Filip1l, Fn1, Fosl1, Frem1, Frem2, Fut1, Fut7, Fxr2, G0s2, G6b, Gab2, Gabra3, Gbx2, Gdf9, Ghitm, Glt28d2, Gm10658,
Gm11762, Gm14204, Gm19303, Gm20139, Gm5084, Gm6297, Gnb2, Gpc6, Gpr139, Gpr151, Gpr45, Gsg1, Hagh, Hal, Haus2, Hdac1, Hdac11, Hdac3, Hdac8, Herpud1, Hgf, Hmga1, Hnf4aos, Hnrnph2, Hopx,
Hoxa11os, Hoxa5, Hoxa7, Hoxd10, Hoxd8, Hsp90b1, Ift38, Ift43, Igfbp1, Ighg1, Il10, Il12b, Il15ra, Il17c, Il1f10, Il23a, Il6, Inca1, Inhba, Inpp5j, Ipcef1, Ipo7, Irak1bp1, Irs2, Isg20,
Itch, Jup, Kcnj1, Kcnj13, Kcnj16, Kcnj3, Kcnmb2, Kcnn2, Kcnn3, Kif13a, Kif2b, Kirrel3, Klf4, Klf5, Klhl7, Kpna6, Krt10, Krt76, Krtap19-5, Krtcap2, Large2, Lect2, Lime1, Lix1l, Llgl2,
LOC622124, Lox, Loxl1, Lratd2, Lrrc36, Lrrc4c, Lrsam1, Lsm12, Ly6g6c, Lyrm2, Lztr1, Macc1, Mal2, Malt1, Maml1, Manea, Manf, Map2k6, Map3k1, Map3k10, Map3k14, Map4k4, Mapk14, Mark2, Marveld1,
Matn4, Mbd6, Mcoln1, Mdc1, Mecom, Med1, Med10, Med11, Med12, Med13, Med13l, Med14, Med15, Med16, Med17, Med18, Med19, Med21, Med23, Med25, Med26, Med27, Med30, Med31, Med4,
Med7, Mei1, Mesd, Met, Mir1191, Mir1192, Mir130b, Mir1892, Mir1898, Mir1902, Mir1942, Mir1946b, Mir1960, Mir1961, Mir1963, Mir1969, Mir1982, Mir203, Mir2136, Mir2139, Mir22, Mir22hg, Mir28b, Mir301b, Mir3063,
Mir3064, Mir3472, Mir3966, Mir3968, Mir3969, Mir3971, Mir488, Mir5103, Mir5113, Mir5116, Mir5123, Mir5124b, Mir5135, Mir5710, Mir6238, Mir6343, Mir6355, Mir6357, Mir6363, Mir6364, Mir6369, Mir6373, Mir6377, Mir6380, Mir6381,
Mir6384, Mir6387, Mir6395, Mir6397, Mir6407, Mir669n, Mir682, Mir694, Mir697, Mir707, Mir718, Mir804, Mir882, Mir9-2, Mir99ahg, Mmp13, mmu-let-7a-2-3p, mmu-let-7a-5p, mmu-let-7c-1-3p, mmu-let-7c-5p, mmu-let-7i-3p, mmu-let-7i-5p, mmu-miR-1193-3p, mmu-miR-1193-5p, mmu-miR-130b-3p,
mmu-miR-130b-5p, mmu-miR-132-3p, mmu-miR-132-5p, mmu-miR-142-3p, mmu-miR-142-5p, mmu-miR-152-3p, mmu-miR-152-5p, mmu-miR-155-3p, mmu-miR-155-5p, mmu-miR-15b-3p, mmu-miR-15b-5p, mmu-miR-16-2-3p, mmu-miR-16-5p, mmu-miR-183-3p, mmu-miR-183-5p, mmu-miR-1933-3p, mmu-miR-1933-5p, mmu-miR-1982-5p, mmu-miR-1982.1-3p, mmu-miR-1982.2-3p, mmu-miR-203-3p, mmu-miR-203-5p, mmu-miR-208a-3p, mmu-miR-208a-5p, mmu-miR-212-3p,
mmu-miR-212-5p, mmu-miR-217-3p, mmu-miR-217-5p, mmu-miR-22-3p, mmu-miR-22-5p, mmu-miR-23b-3p, mmu-miR-23b-5p, mmu-miR-24-1-5p, mmu-miR-24-3p, mmu-miR-26a-1-3p, mmu-miR-26a-5p, mmu-miR-27b-3p, mmu-miR-27b-5p, mmu-miR-28a-3p, mmu-miR-28a-5p, mmu-miR-301b-3p, mmu-miR-301b-5p, mmu-miR-3063-3p, mmu-miR-3063-5p, mmu-miR-3064-3p, mmu-miR-3064-5p, mmu-miR-3075-3p, mmu-miR-3075-5p, mmu-miR-3083-3p, mmu-miR-3083-5p,
mmu-miR-3084-3p, mmu-miR-3084-5p, mmu-miR-3091-3p, mmu-miR-3093-3p, mmu-miR-3093-5p, mmu-miR-3107-3p, mmu-miR-3107-5p, mmu-miR-3109-3p, mmu-miR-3109-5p, mmu-miR-325-3p, mmu-miR-325-5p, mmu-miR-33-3p, mmu-miR-33-5p, mmu-miR-338-3p, mmu-miR-338-5p, mmu-miR-344b-3p, mmu-miR-344b-5p, mmu-miR-344c-3p, mmu-miR-344c-5p, mmu-miR-344g-3p, mmu-miR-344g-5p, mmu-miR-345-3p, mmu-miR-345-5p, mmu-miR-378a-3p, mmu-miR-378a-5p,
mmu-miR-449a-3p, mmu-miR-449a-5p, mmu-miR-449b, mmu-miR-449c-3p, mmu-miR-449c-5p, mmu-miR-450a-1-3p, mmu-miR-450a-2-3p, mmu-miR-450a-5p, mmu-miR-450b-3p, mmu-miR-450b-5p, mmu-miR-466c-3p, mmu-miR-466c-5p, mmu-miR-466e-3p, mmu-miR-466e-5p, mmu-miR-467a-3p, mmu-miR-467a-5p, mmu-miR-467b-3p, mmu-miR-467b-5p, mmu-miR-486-3p, mmu-miR-486-5p, mmu-miR-488-3p, mmu-miR-488-5p, mmu-miR-494-3p, mmu-miR-494-5p, mmu-miR-495-3p,
mmu-miR-495-5p, mmu-miR-504-3p, mmu-miR-504-5p, mmu-miR-5107-3p, mmu-miR-5107-5p, mmu-miR-5109, mmu-miR-5132-3p, mmu-miR-5132-5p, mmu-miR-542-3p, mmu-miR-542-5p, mmu-miR-543-3p, mmu-miR-543-5p, mmu-miR-551b-3p, mmu-miR-551b-5p, mmu-miR-5615-3p, mmu-miR-5615-5p, mmu-miR-5618-3p, mmu-miR-5618-5p, mmu-miR-5626-3p, mmu-miR-5626-5p, mmu-miR-615-3p, mmu-miR-615-5p, mmu-miR-6392-3p, mmu-miR-6392-5p, mmu-miR-6418-3p,
mmu-miR-6418-5p, mmu-miR-666-3p, mmu-miR-666-5p, mmu-miR-667-3p, mmu-miR-667-5p, mmu-miR-669a-3p, mmu-miR-669a-5p, mmu-miR-679-3p, mmu-miR-679-5p, mmu-miR-680, mmu-miR-683, mmu-miR-684, mmu-miR-692, mmu-miR-744-3p, mmu-miR-744-5p, mmu-miR-760-3p, mmu-miR-760-5p, mmu-miR-764-3p, mmu-miR-764-5p, mmu-miR-872-3p, mmu-miR-872-5p, mmu-miR-873a-3p, mmu-miR-873a-5p, mmu-miR-9-3p, mmu-miR-9-5p,
mmu-miR-96-3p, mmu-miR-96-5p, mmu-miR-99a-3p, mmu-miR-99a-5p, Morf4l2, Mpg, Mrc2, Mtag2, Mtus1, Mtus2, Mtx1, Mus81, Mylk2, Mylpf, Ncald, Nckap5, Ncoa3, Ncs1, Ndrg1, Nfe2, Nfil3, Nlgn2, Nnat, Nos2, Npat,
Nr2f2, Nr4a3, Nrk, Nsmce3, Nsun3, Ntrk2, Nupr1, Oaz1, Oaz1-ps, Odc1, Olig1, Onecut2, Or10ac1, Or11q2, Or2c1, Or4m1, Or51k1, Or52e7, Or52j3, Or6n1, Or9a2, Orm1, Otc, Otulin, Pafah2,
Pah, Parp8, Pax6, Pax7, Pcdhga4, Pcdhga9, Pcdhgb5, Pck1, Pde2a, Pde6d, Pdgfd, Pdia5, Pex12, Pglyrp4, Phldb1, Pim3, Pitx2, Platr7, Plcz1, Plekhb1, Plekhm1, Plk3, Polr1f, Pparg, Ppargc1a,
Ppme1, Ppp1r14d, Ppp1r3d, Ppp3ca, Prdm13, Prdm8, Prdx4, Prepl, Prg4, Prickle1, Prlr, Prr15, Prr3, Psen1, Psmc3ip, Psme2, Pstpip1, Ptdss2, Pten, Ptgr1, Ptgs1, Ptgs2, Ptpn12, Rab3ip, Rab40c,
Rab43, Rab5if, Rabgef1, Rad23b, Rarres1, Rasgrp2, Rassf9, Raver2, Rb1, Rbbp5, Rbm4, Rc3h2, Rce1, Rfx7, Rgl3, Ric8b, Rmnd5b, Rnf113a1, Rnf123, Rnf41, Rpl36al, Rps6ka4, Rps6kb2, Ruvbl2, Rxra,
S100a16, Saa3, Sall1, Sapcd2, Sash1, Scamp1, Scgb1a1, Scrn2, Sdf4, Serpinb12, Setd2, Setd5, Sh2d4a, Sh3gl2, Shpk, Sin3a, Skida1, Skil, Slc12a5, Slc16a10, Slc25a11, Slc2a4rg-ps, Slc31a1, Slc35b2, Slc39a14,
Slc7a2, Slc7a7, Slc9a5, Smad1, Smad7, Smarca2, Smarcad1, Smtn, Snora19, Snora81, Snord2, Snord82, Snx4, Sod2, Sorl1, Sox6, Sp8, Spag9, Spin1, Spink1, Spink5, Spry4, Sptbn2, Srsf11, Star,
Stc2, Steap2, Steap4, Stk39, Stoml2, Stx4a, Sybu, Syncrip, Syt17, Sytl2, Taar9, Taf11, Taf5l, Tank, Tbl1x, Tcf21, Tent4a, Tgfb1, Thra, Ticrr, Timp2, Tinagl1, Tle3, Tmed9, Tmem229b,
Tmem253, Tmtc2, Tmub1, Tnf, Tnfrsf8, Tnfsf13b, Tnnc1, Tnrc18, Tnrc6b, Tom1l1, Top1, Trf, Trib1, Trib2, Trib3, Trim2, Trim66, Trp53-ps, Trp63, Trpc1, Trpv1, Tuba1a, Twist2, Txndc12, Ubc,
Ube2h, Ubl4b, Ubtf, Ucp3, Usp1, Usp47, Vcam1, Vwc2l, Wdr93, Wfdc2, Wnt1, Wnt10b, Xrcc5, Zbtb3, Zbtb38, Zbtb4, Zc3h14, Zdhhc12, Zfp219, Zfp428, Zfp668, Zfp711, Zic5, Zmynd10
